Voltage-gated calcium channel alpha Cav2.1 (CACNA1A)
Therapeutic Target Database, successful target

Gene: CACNA1A
Synonyms: Voltage-gated calcium channel alpha subunit Cav2.1; Voltage-dependent P/Q-type calcium channel; RBA-I; RAT brain class A; Calcium channel, L type, alpha-1 polypeptide, isoform 4; Calcium channel, L type, alpha-1 polypeptide isoform 4; CACNA1A; Brain calcium channel I; BI
Class: Voltage-gated ion channel
Function: Voltage-sensitive calcium channels (vscc) mediate the entry of calcium ions into excitable cells and are also involved in a variety of calcium-dependent processes, including muscle contraction, hormone or neurotransmitter release and gene expression.

Drugs by highest clinical status
Approved: Flunarizine (inhibitor)
Phase 1: XEN007 (inhibitor)
Terminated: TH-9229 (modulator)
Investigative: Alpha-eudesmol (blocker); omega-conotoxin GVIA (blocker (channel blocker)); CPU-228 (modulator)
